Organism: Homo sapiens
Source: Enrichr library Enrichr Users Contributed Lists 2020
Set type: gene lists contributed by users
Resource: https://maayanlab.cloud/Enrichr

Genes (39):
CCL20, CMPK2, CXCL1, CXCL2, CXCL3, DDX60, DTX3L, EDN1, EPSTI1, IFI35, IFI44, IFI44L, IFIT1, IFIT1B, IFIT3, IRF7, ISG15, KDM6A, MNDA, MX1, MX2, OAS1, OAS2, OAS3, PARP12,
PARP9, PLAT, PNPT1, PYHIN1, RSAD2, SAMD9L, SP110, STAT1, TNF, TYMP, USP18, USP41P, XAF1, ZNFX1

Gene list: TAZAROTENE-DOWN SARS-COV-2-UP-Cluster-1
